Set: axl
Organism: Homo sapiens
Source: Harmonizome dataset GeneRIF Biological Term Annotations
Set type: biological term
Association: gene-biological term associations from literature-supported statements describing functions of genes
Measurement: association by literature curation
AXL receptor tyrosine kinase. The protein encoded by this gene is a member of the Tyro3-Axl-Mer (TAM) receptor tyrosine kinase subfamily. The encoded protein possesses an extracellular domain which is composed of two immunoglobulin-like motifs at the N-terminal, followed by two fibronectin type-III motifs. It transduces signals from the extracellular matrix into the cytoplasm by binding to the vitamin K-dependent protein growth arrest-specific 6 (Gas6). This gene may be involved in several cellular functions including growth, migration, aggregation and anti-inflammation in multiple cell types. Alternative splicing results in multiple transcript variants of this gene. [provided by RefSeq, Jul 2013] (NCBI Entrez Gene Database, 558)

Genes (42):
- ABL1 (ABL proto-oncogene 1, non-receptor tyrosine kinase)
- ADAM10 (ADAM metallopeptidase domain 10)
- ADAM17 (ADAM metallopeptidase domain 17)
- AGO1 (argonaute RISC component 1)
- AXL (AXL receptor tyrosine kinase)
- BCL2 (BCL2 apoptosis regulator)
- EGFR (epidermal growth factor receptor)
- ELMO2 (engulfment and cell motility 2)
- EZH2 (enhancer of zeste 2 polycomb repressive complex 2 subunit)
- FLT3 (fms related receptor tyrosine kinase 3)
- FOSL1 (FOS like 1, AP-1 transcription factor subunit)
- FURIN (furin, paired basic amino acid cleaving enzyme)
- GAS6 (growth arrest specific 6)
- GNRH1 (gonadotropin releasing hormone 1)
- HIF1A (hypoxia inducible factor 1 subunit alpha)
- IFNA1 (interferon alpha 1)
- KDR (kinase insert domain receptor)
- MERTK (MER proto-oncogene, tyrosine kinase)
- MET (MET proto-oncogene, receptor tyrosine kinase)
- MIR34A (microRNA 34a)
- MIR374A (microRNA 374a)
- MIR548B (microRNA 548b)
- MZF1 (myeloid zinc finger 1)
- PDGFRA (platelet derived growth factor receptor alpha)
- PRSS8 (serine protease 8)
- RANBP9 (RAN binding protein 9)
- RARRES1 (retinoic acid receptor responder 1)
- SHC1 (SHC adaptor protein 1)
- SNAI2 (snail family transcriptional repressor 2)
- SP1 (Sp1 transcription factor)
- SP3 (Sp3 transcription factor)
- SRC (SRC proto-oncogene, non-receptor tyrosine kinase)
- ST6GALNAC2 (ST6 N-acetylgalactosaminide alpha-2,6-sialyltransferase 2)
- TEK (TEK receptor tyrosine kinase)
- TNF (tumor necrosis factor)
- TNK2 (tyrosine kinase non receptor 2)
- TNS2 (tensin 2)
- TWIST1 (twist family bHLH transcription factor 1)
- TYRO3 (TYRO3 protein tyrosine kinase)
- VIM (vimentin)
- WWTR1 (WW domain containing transcription regulator 1)
- YAP1 (Yes1 associated transcriptional regulator)
